Lung-classical Monocyte
Homo sapiens, Enrichr library Tabula Sapiens

Set type: marker genes of a cell type
Resource: https://tabula-sapiens-portal.ds.czbiohub.org/

Genes (100):
- S100A8 (S100 calcium binding protein A8)
- RPL15 (ribosomal protein L15)
- PTMA (prothymosin alpha)
- RPS14 (ribosomal protein S14)
- MT-CO2 (mitochondrially encoded cytochrome c oxidase II)
- RPS28 (ribosomal protein S28)
- MT-CO3 (mitochondrially encoded cytochrome c oxidase III)
- RPS27A (ribosomal protein S27a)
- RPL18 (ribosomal protein L18)
- RPL9 (ribosomal protein L9)
- LYZ (lysozyme)
- S100A9 (S100 calcium binding protein A9)
- RPLP1 (ribosomal protein lateral stalk subunit P1)
- FTH1 (ferritin heavy chain 1)
- RPL29 (ribosomal protein L29)
- ATP5F1E (ATP synthase F1 subunit epsilon)
- TPT1 (tumor protein, translationally-controlled 1)
- RPL13A (ribosomal protein L13a)
- MT-ND4 (mitochondrially encoded NADH dehydrogenase 4)
- ACTG1 (actin gamma 1)
- AIF1 (allograft inflammatory factor 1)
- S100A6 (S100 calcium binding protein A6)
- MT-ATP6 (mitochondrially encoded ATP synthase 6)
- RPS3A (ribosomal protein S3A)
- FAU (FAU ubiquitin like and ribosomal protein S30 fusion)
- RPL41 (ribosomal protein L41)
- RPS29 (ribosomal protein S29)
- RPS4X (ribosomal protein S4 X-linked)
- OAZ1 (ornithine decarboxylase antizyme 1)
- HLA-B (major histocompatibility complex, class I, B)
- TMSB4X (thymosin beta 4 X-linked)
- RPS15 (ribosomal protein S15)
- RPL37 (ribosomal protein L37)
- RPL6 (ribosomal protein L6)
- PFDN5 (prefoldin subunit 5)
- NACA (nascent polypeptide associated complex subunit alpha)
- RPS18 (ribosomal protein S18)
- VIM (vimentin)
- FTL (ferritin light chain)
- EIF1 (eukaryotic translation initiation factor 1)
- VCAN (versican)
- RPL11 (ribosomal protein L11)
- EEF1A1 (eukaryotic translation elongation factor 1 alpha 1)
- RPL21 (ribosomal protein L21)
- SRGN (serglycin)
- MT-ND3 (mitochondrially encoded NADH dehydrogenase 3)
- RPS13 (ribosomal protein S13)
- RPS24 (ribosomal protein S24)
- COTL1 (coactosin like F-actin binding protein 1)
- RPS23 (ribosomal protein S23)
- RPS11 (ribosomal protein S11)
- RPL37A (ribosomal protein L37a)
- RPL35A (ribosomal protein L35a)
- CST3 (cystatin C)
- RPS16 (ribosomal protein S16)
- RPS27 (ribosomal protein S27)
- GPX1 (glutathione peroxidase 1)
- RPL19 (ribosomal protein L19)
- UBA52 (ubiquitin A-52 residue ribosomal protein fusion product 1)
- MT-ND2 (mitochondrially encoded NADH dehydrogenase 2)
- RPL39 (ribosomal protein L39)
- GAPDH (glyceraldehyde-3-phosphate dehydrogenase)
- RPL27A (ribosomal protein L27a)
- RPS15A (ribosomal protein S15a)
- RPS20 (ribosomal protein S20)
- SH3BGRL3 (SH3 domain binding glutamate rich protein like 3)
- RPS3 (ribosomal protein S3)
- RPL30 (ribosomal protein L30)
- MT-CO1 (mitochondrially encoded cytochrome c oxidase I)
- RPL7A (ribosomal protein L7a)
- RPL3 (ribosomal protein L3)
- S100A11 (S100 calcium binding protein A11)
- RPL36 (ribosomal protein L36)
- TXNIP (thioredoxin interacting protein)
- RPL28 (ribosomal protein L28)
- RPL12 (ribosomal protein L12)
- S100A4 (S100 calcium binding protein A4)
- B2M (beta-2-microglobulin)
- RPLP2 (ribosomal protein lateral stalk subunit P2)
- FOS (Fos proto-oncogene, AP-1 transcription factor subunit)
- RPS2 (ribosomal protein S2)
- RPL8 (ribosomal protein L8)
- RPS8 (ribosomal protein S8)
- MT-CYB (mitochondrially encoded cytochrome b)
- RPS7 (ribosomal protein S7)
- RPS9 (ribosomal protein S9)
- H3-3A (H3.3 histone A)
- CTSS (cathepsin S)
- RPS19 (ribosomal protein S19)
- MT-ND1 (mitochondrially encoded NADH dehydrogenase 1)
- TMSB10 (thymosin beta 10)
- RPL32 (ribosomal protein L32)
- LGALS1 (galectin 1)
- RACK1 (receptor for activated C kinase 1)
- RPL34 (ribosomal protein L34)
- RPL26 (ribosomal protein L26)
- RPS6 (ribosomal protein S6)
- TYROBP (transmembrane immune signaling adaptor TYROBP)
- S100A10 (S100 calcium binding protein A10)
- RPL18A (ribosomal protein L18a)
